Curated Gene Ontology annotations of one organism
Evidence codes: ISS sequence or structural similarity

host cell nucleus (cellular component, GO:0042025)
- vpx (Protein Vpx): located in, ISS

Organism: Simian immunodeficiency virus (AGM3 ISOLATE)
